# a-HCV6 ()

Organism: Homo sapiens
Source: Harmonizome dataset NURSA Protein Complexes
Set type: protein complex
Association: protein-protein complex associations by identification of protein in complex recovered using IP-MS
Measurement: protein complex by immuno-precipitation followed by mass spectrometry

Genes (52):
- TOP2A (DNA topoisomerase II alpha)
- MAD1L1 (mitotic arrest deficient 1 like 1)
- CDC5L (cell division cycle 5 like)
- MATR3 (matrin 3)
- MKI67 (marker of proliferation Ki-67)
- HNRNPR (heterogeneous nuclear ribonucleoprotein R)
- RPS3 (ribosomal protein S3)
- RPL10A (ribosomal protein L10a)
- MTREX (Mtr4 exosome RNA helicase)
- TBX21 (T-box transcription factor 21)
- TUBB4B (tubulin beta 4B class IVb)
- IPO7 (importin 7)
- SAFB (scaffold attachment factor B)
- NSMF (NMDA receptor synaptonuclear signaling and neuronal migration factor)
- HSPA6 (heat shock protein family A (Hsp70) member 6)
- RPS3A (ribosomal protein S3A)
- LMNA (lamin A/C)
- ARHGEF2 (Rho/Rac guanine nucleotide exchange factor 2)
- TOP2B (DNA topoisomerase II beta)
- TUBA3E (tubulin alpha 3e)
- NUMA1 (nuclear mitotic apparatus protein 1)
- FLNA (filamin A)
- TUBB2A (tubulin beta 2A class IIa)
- EEF1A2 (eukaryotic translation elongation factor 1 alpha 2)
- DLST (dihydrolipoamide S-succinyltransferase)
- HSPA5 (heat shock protein family A (Hsp70) member 5)
- RPL11 (ribosomal protein L11)
- POLDIP3 (DNA polymerase delta interacting protein 3)
- MYH4 (myosin heavy chain 4)
- HNRNPU (heterogeneous nuclear ribonucleoprotein U)
- HSPA2 (heat shock protein family A (Hsp70) member 2)
- MVP (major vault protein)
- PRMT1 (protein arginine methyltransferase 1)
- PARP4 (poly(ADP-ribose) polymerase family member 4)
- RNF20 (ring finger protein 20)
- DDX3Y (DEAD-box helicase 3 Y-linked)
- DDX17 (DEAD-box helicase 17)
- TUBB (tubulin beta class I)
- RPS4Y1 (ribosomal protein S4 Y-linked 1)
- HSPA1B (heat shock protein family A (Hsp70) member 1B)
- RUVBL1 (RuvB like AAA ATPase 1)
- TDRD3 (tudor domain containing 3)
- TUBB6 (tubulin beta 6 class V)
- EEF1A1 (eukaryotic translation elongation factor 1 alpha 1)
- ERC1 (ELKS/RAB6-interacting/CAST family member 1)
- DNPEP (aspartyl aminopeptidase)
- NUCLEOLIN (nucleolin multifunctional protein)
- PLEC (plectin)
- BLM (BLM RecQ like helicase)
- RPL8 (ribosomal protein L8)
- SAFB2 (scaffold attachment factor B2)
- MAPK10 (mitogen-activated protein kinase 10)
